Phenotype: Cone dystrophy
Species: Homo sapiens
Database: Human Phenotype Ontology gene annotations
Description: Inherited progressive cone degeneration.
Identifier: HP:0008020
Synonyms: Progressive cone degeneration; Progressive cone dystrophy
Parent terms: is a Retinal dystrophy

Genes with this phenotype in their diseases (2):
- PDE6H (phosphodiesterase 6H): achromatopsia 6 (OMIM:610024)
- UBAP1L (ubiquitin associated protein 1 like): Zeitz-Han retinal dystrophy (OMIM:621558, 1/1)
